intracranial arteriosclerosis
Homo sapiens, Harmonizome dataset DISEASES Text-mining Gene-Disease Association Evidence Scores

Set type: disease
Association: gene-disease associations from automated text-mining of biomedical literature
Measurement: association by text-mining

Genes (174):
APOE, NOTCH3, NOTCH4, BCHE, ADAMTS2, ACHE, MIXL1, CHAT, PHLDB2, COLQ, MAPT, PSEN1, NAA50, IDE, ACE, MTHFR, KCNJ13, ECE2, APP, AAK1, SOD2, BDNF, TRIM65, ALB, TXNDC9,
SST, SYP, B4GALNT2, MBP, INS, IL1B, FABP3, TREX1, PSEN2, IVD, NEFH, CLASP2, MAOB, CHRM1, MAP2, CRP, NGF, IL6, GPX5, GPX4, CST3, MMP2, GPX1, TIMP4, BACE1,
GSTO1, ZAP70, RPGRIP1L, NPS, ECE1, LHFPL5, AOC2, CHRNA4, CAT, PCMT1, POFUT1, ANGPT4, CAMK2G, PPP1R12A, ACRV1, KCNA6, GAP43, ENO2, NRGN, SULT2A1, CRH, PASK, MMP9, TBX3, AGER,
SMUG1, GUCA2A, SERPINB1, RETREG1, TTR, SLC17A7, TNFRSF19, XRCC6, NINJ2, COL4A1, APOA1, PON1, CP, S100B, FBXO44, GET1, SLC18A3, ITM2B, KLK6, NEFM, AGT, CDR2, PRRC2A, HCN1, DR1,
TF, HTR1A, CA4, AIF1, APOB, CTPS1, CYP46A1, JAG1, YWHAG, SREBF2, CYP2D7, DCX, C5AR2, SLC6A6, PEX14, IGF1, CYP2D6, GRIN1, AOC3, PHF1, RNPEP, DBH, UBE2K, RBPJ, MAP4,
GFAP, MPIG6B, STK39, IMPA1, PENK, CHGA, PLG, AKT1, CASP3, COL14A1, NOS3, MANF, TNFSF14, TNF, MT3, PPAN, DECR1, CSMD1, HCN2, GSR, MLYCD, DLL1, SAMD11, OCLN, BLMH,
IL1A, SYK, LY96, HSPA4, C1QB, ANXA6, TRIM47, CA1, PSMB4, DMRTA1, ADSS2, NPY, HES4, POMC, IARS1, TIMP1, TAGLN, LMAN1, TAC1, FEV, EIF4E, F8, UROD, DNM1
